Organism: Homo sapiens
Source: miEAA, NPInter mature

microRNAs (1):
hsa-miR-375-3p

microRNA set: LRRC37B
